MP_ABNORMAL_EPIDERMIS_STRATUM_BASALE_MORPHOLOGY
Mus musculus, MSigDB 2026.2.Mm, Mammalian Phenotype Ontology

any structural anomaly of the deepest layer of the epidermis, which is composed of dividing stem cells and anchoring cells

Exact source: MP:0001231

Members (36):
Abca12, Acp2, Aldh3a2, Brca2, Cd109, Cd34, Chuk, Ctsl, Cyp26b1, Cyp7a1, Egfr, Fgfr2, Foxn1, Gli3, Grhl3, Ikbkg, Irf6, Itgb4, Krt10, Krt14, Krt76, Lama3, Lmna, Lrig1, Mapk8,
Morf4l1, Nfkbia, Nin, Nsun2, Plec, Sav1, Sfn, Sgpp1, Sharpin, Sufu, Trp63
